Organism: Drosophila melanogaster
Source: FlyEnrichr library GO Biological Process GeneRIF
Set type: genes linked to the term through PubMed papers that mention both

Genes (10):
mud, Klp3A, Cdk7, Mms19, asp, Pp1-87B, Mps1, mei-S332, wrd, wdb

Gene list: chromosome segregation (GO:0007059)
